GO term: adenyl ribonucleotide binding
Species: Gallus gallus
Database: Gene Ontology annotations
Description: Binding to an adenyl ribonucleotide, any compound consisting of adenosine esterified with (ortho)phosphate or an oligophosphate at any hydroxyl group on the ribose moiety.
Identifier: GO:0032559
Parent terms: is a adenyl nucleotide binding; is a purine ribonucleotide binding
Child terms with annotated genes: ATP binding (1114); AMP binding (8); cAMP binding (13); ADP binding (23); 3'-phosphoadenosine 5'-phosphosulfate binding (1); 2',3'-cyclic GMP-AMP binding (2)
Aspect: molecular function
Further genes annotated only to more specific terms: 1135
Evidence codes: IEA electronic annotation

Genes annotated directly (2):
- ATP5F1AW (ATP synthase F1 subunit alpha W chromosome): enables, IEA
- ATP5F1AZ (ATP synthase F1 subunit alpha Z chromosome): enables, IEA
